# Dendritic cells, Lymph node

Organism: Mus musculus
Source: singleCellBase
Tissue: Lymph node

Markers, PMID 32424359 (17):
Cd151, Clec14a, Cr2, Cxcl1, Cxcl16, Ecm1, FcεR2A, Gstp1, Il6, Mmp3, Mmp9, Myh11, Pdlim3, Plat, Ptgs2, Ptn, TdTom

Markers, PMID 32424359 (3):
Cr2, Madcam1, Mfge8

Markers, PMID 32424359 (12):
- Coch (cochlin)
- Cr2 (complement receptor 2)
- Fcamr (Fc receptor, IgA, IgM, high affinity)
- Fcer2a (Fc receptor, IgE, low affinity II, alpha polypeptide)
- Fcgr2b (Fc receptor, IgG, low affinity IIb)
- FcεR2A
- Homer2 (homer scaffolding protein 2)
- Myh11 (myosin, heavy polypeptide 11, smooth muscle)
- Postn (periostin, osteoblast specific factor)
- Sncg (synuclein, gamma)
- TdTom
- Tmem119 (transmembrane protein 119)

Subtypes: Dark zone follicular dendritic cells (FDC2); Follicular dendritic cells; Light zone follicular dendritic cells (FDC1)
Papers: Remodeling of light and dark zone follicular dendritic cells governs germinal center responses
